Organism: Rattus norvegicus
Source: Rat Genome Database, Mammalian Phenotype annotations

Genes whose perturbation gives this phenotype (2):
- Cdkn1b (cyclin-dependent kinase inhibitor 1B): PMID:30893315
- Tmem67 (transmembrane protein 67): PMID:15052665

Phenotype: increased spleen weight
greater than average weight of the organ that functions to filter blood and to store red corpuscles and platelets
Identifier: MP:0004952
Synonyms: increased splenic weight
Parent terms: is a enlarged spleen; is a abnormal spleen weight
